autophagy: decreased (antimycin A)
Saccharomyces cerevisiae S288C, Saccharomyces Genome Database phenotype annotations

Parent terms: is a autophagy: decreased

Genes whose perturbation gives this phenotype (1):
- DEP1 (Rpd3L histone deacetylase complex subunit DEP1): null, classical genetics, reduction in antimycin A-induced autophagy based on decreased cleavage of GFP-Atg8; not involved in  PMID:36283334
